Organism: Homo sapiens
Source: ChEA3 tissue library, skin
Content: genes co-expressed with the factor in samples of this tissue

Co-expressed genes (300):
LILRA2, FRRS1L, AC110926.4, BCL2L15, HAMP, TCF23, CFAP97D1, MYT1L, RP11-809N15.3, PTCHD1, ATP1A4, CYP3A43, NLRP12, RPS6P20, NPFFR1, YWHAQP5, PDCD6IPP2, CDC20B, SPIB, RP11-566K19.12, FCAR, F2RL3, PSPN, KCNA7, SVOP,
BEND2, CRX, MORN3, SLC28A2, AP006285.1, AP006285.2, AC016712.1, RP11-153I24.5, ACOXL, POLN, PDE4C, NCMAP, SLC26A8, TERB1, RP11-586D19.1, TLR10, AGBL4, MOBP, STRC, RP11-307A17.2, MEFV, DGKB, KCTD19, MDS2, RP11-229P13.2,
FAM227A, SYT5, ABHD1, TMPRSS11BNL, SCIMP, ONECUT3, LY9, IYD, MRPS17P1, RP11-648O15.1, CCDC198, FFAR4, ZNF382, CYP1A2, C5AR2, NR1I3, TMEM78, STMND1, TMEM213, CTRC, IAPP, TMEM266, ZNF713, WNT9B, SCN11A,
SCN3B, SYNPO2L, OR51E2, RP5-1000K24.2, CEACAM22P, CTD-2521M24.4, ADRA1A, CFAP74, POU5F1B, LGSN, TTC16, ZIM3, ZNF969P, PLEKHD1, CYP8B1, VSIG1, GRM6, ANKRD62, TPTE2P2, C1orf167, ZNF620, KCNE1, RHBG, SAG, A1BG,
SLC13A5, AC156455.2, HCAR1, ZNF556, ACBD7, SIGLEC8, PRR27, SLC36A2, ADGRD2, KCNG4, ASB18, CTC-543D15.1, CLNK, USHBP1, IZUMO2, CATSPERG, KIF6, CDH7, P2RX5-TAX1BP3, CTCFL, RP11-15G8.1, GALR1, FCRL2, ADAM29, SRARP,
FAM186A, DFFB, CCDC62, ACSL6, CCDC27, ZNF169, ARL11, KLB, AC063976.7, MYCBPAP, AC005176.2, LRRC36, CYP17A1, CFAP92, OR13I1P, KCNK3, ZNF835, MTND4P30, LINC03042, CTD-2547L16.3, KIR3DX1, DMBT1L1, WDR31, RP11-169L17.3, PRR19,
ST8SIA5, MSANTD1, ABCC6, ADGRG2, ZBTB8B, PPP5D1P, CD300LG, CHRNB4, RP11-58E21.1, CNBD2, RP11-804M7.1, AC008132.13, PTGES3L, DRC8, WBP2NL, AGXT, CTD-2542C24.2, AC010886.2, RP11-77H9.1, ZNF774, HAP1, NUGGC, AC019109.1, NWD1, SLC52A1,
IZUMO1, KCNC2, CA5A, CIROZ, TSLIG3C, TMEM105, RP11-310N16.1, SMIM31, HMGB1P39, MKRN9P, GOLGA6L22, CHST6, RP11-44F14.1, AC111200.2, OTUD6A, PKD1L2, RP11-362F19.2, TLCD3B, EFCAB12, PCDHGA6, ZNF785, ANXA13, SCN1A, RP11-208P4.1, CIBAR1P2,
IL12RB1, CSTL1, AC009967.3, RP11-266L9.1, SIGLEC11, FAM153CP, PDE6A, ZNF674, RP11-124D2.7, MTCO1P25, AC005281.1, VENTX, NOS2P3, LRRD1, PDZD7, NPAP1, SULT2A1, CTB-134H23.3, VENTXP4, PNLIPP1, TMEM130, PRSS40A, SEC14L4, GPR82, GP2,
NIBAN3, DAND5, PHKG1, AC073065.3, ZNF660, RP11-583F2.1, COL28A1, OTOA, TMEM191C, CRTAM, SV2C, RSPH10B2, LRRC74B, FAM74A4, TRIM73, LILRA6, FOXL2NB, LYL1, OLA1P2, ZNF554, ZIK1P1, ZNF665, ZDHHC8BP, BNIP3P28, RP11-624J6.2,
KBTBD12, C8orf34, EXD1, C2orf81, HSD17B13, DHODH, UPB1, TSGA13, SLC5A5, MTFMT, SLC36A3, GEMIN6, WDR17, SPMIP5, SLC11A1, ZNF843, MPIG6B, RAP2B, RP11-390M11.1, ACTG1P9, PRND, UNGP1, SEPTIN14, SLA2, ATP6V0D2,
APOC1P1, KLHL26, GYG2P1, ZNF490, SLC14A2, WDR93, CREG2, HRH4, RP11-74M13.4, ST18, RP11-1016B18.1, ATP1B4, DACT3, PBOV1, CHRNA7, CDH17, CATIP, SLAMF6, GIPR, CTC-281F24.3, SLC7A9, CMB9-22P13.1, CIMIP5, C2orf92, RP11-270M14.1

Transcription factor: ZNF385C (zinc finger protein 385C)
